# cataract 3 multiple types

Organism: Homo sapiens
Source: Rat Genome Database disease ontology annotations
Evidence codes: IAGP association of genotype and phenotype; ISS sequence or structural similarity

A cataract that has material basis in heterozygous mutation in the beta-B2-crystallin gene (CRYBB2) on chromosome 22q11.

Genes annotated directly (1):
- CRYBB2 (crystallin beta B2): IAGP from ClinVar; IAGP from OMIM; IAGP from ClinVar PMID:11424921; 11 more

Identifier: DOID:0110269
Synonyms: cataract 3 multiple types with or without microcornea; Cataract, Congenital, Blue Dot Type, 2; CTRCT3
Parent terms: is a autosomal dominant disease; is a cataract
